Curated Gene Ontology annotations of one organism
Evidence codes: EXP inferred from experiment

host cell plasma membrane (cellular component, GO:0020002)
- DEF (Fungal defensin plectasin): located in, EXP PMID:20508130

Organism: Pseudoplectania nigrella
